GO term: bacterial-type flagellum basal body, rod
Species: Escherichia coli K-12
Database: Gene Ontology annotations
Description: The central portion of the bacterial-type flagellar basal body, which spans the periplasm and threads through the rings.
Identifier: GO:0030694
Synonyms: flagellar basal body, rod; flagellin-based flagellum basal body, rod
Parent terms: is a cellular anatomical structure; part of bacterial-type flagellum basal body
Child terms with annotated genes: bacterial-type flagellum basal body, distal rod (3)
Aspect: cellular component
Evidence codes: IEA electronic annotation; NAS non-traceable author statement; TAS traceable author statement

Genes annotated directly (5):
- flgB (flagellar basal-body rod protein FlgB): located in, TAS PMID:12500982; NAS PMID:29235079; IEA
- flgC (flagellar basal-body rod protein FlgC): located in, TAS PMID:12500982; NAS PMID:29235079; IEA
- flgF (flagellar basal-body rod protein FlgF): located in, TAS PMID:12500982; NAS PMID:29235079
- flgG (flagellar basal-body rod protein FlgG): located in, NAS PMID:29235079
- fliE (flagellar protein FliE): located in, NAS PMID:29235079

Complexes and other annotated entities (1):
- Flagellar basal-body rod complex: located in, NAS PMID:29235079

Further genes annotated to more specific terms (2):
- flgI (flagellar P-ring protein)
- flgH (flagellar L-ring protein)
